GO term: cellular response to oleic acid
Species: Canis lupus familiaris
Database: Gene Ontology annotations
Description: Any process that results in a change in state or activity of a cell (in terms of movement, secretion, enzyme production, gene expression, etc.) as a result of an oleic acid stimulus.
Identifier: GO:0071400
Synonyms: cellular response to oleate
Parent terms: is a response to oleic acid; is a cellular response to fatty acid
Aspect: biological process
Evidence codes: IEA electronic annotation

Genes annotated directly (1):
- DGAT2 (diacylglycerol O-acyltransferase 2): involved in, IEA
